Organism: Homo sapiens
Source: Harmonizome dataset HuGE Navigator Gene-Phenotype Associations
Set type: phenotype
Association: gene-phenotype associations by automated GWAS curation
Measurement: genetic association by text-mining

Genes (166):
ABCB1, ASXL1, AURKA, BCOR, BCORL1, BMX, BTK, CALR, CBL, CDKN2A, CDKN2B, CEBPA, CSF1R, CSF3R, CSK, CYP1A1, CYP2B6, CYP2C19, CYP2E1, CYP3A4, CYP3A5, DNAJC18, DNMT3A, ECSCR, EED,
EPO, EPOR, ERCC2, ETV6, EYA2, EZH2, FES, FLT3, FTMT, GPX3, GSTA1, GSTM1, GSTP1, GSTT1, HAMP, HAX1, HFE, HINT1, HJV, HLA-A, HLA-B, HLA-C, HLA-DPB1, HLA-DQB1, HLA-DRB1,
HNRNPA1P13, HPSE, IDH1, IDH2, IFNG, IL10, IL12A, IL1A, IL1B, IL1R1, IL1RN, IL2, IL4, IL4R, IL6, IL6R, IRF1, JAK1, JAK2, JAK3, KIR2DL1, KIR2DL2, KIR2DL3, KIR2DL4, KIR2DL5A,
KIR2DL5B, KIR2DP1, KIR2DS1, KIR2DS2, KIR2DS3, KIR2DS4, KIR2DS5, KIR3DL1, KIR3DL2, KIR3DL3, KIR3DP1, KIR3DS1, KMT2A, KRAS, LIG1, LINC02900, LOC100128966, LOC100130172, LOC100131361, LOC389332, LOC391834, LOC642262, LRRTM2, LTA, MATR3,
MDM2, MEFV, MGMT, MIR221, MIR222, MIR874, MPL, MSH2, MSH3, MT-CO1, MT-CO2, MT-ND1, MT-ND5, MTHFR, NF1, NPM1, NQO1, NQO2, NRAS, OGG1, PAIP2, PIK3CA, PLCB1, PLK2, POGLUT1,
PROB1, PRPF8, PTPN11, RAD51, RAD52, RAET1L, RASA1, RBBP4, RMI1, RNR2, ROS1, RPL10AP10, RUNX1, SETBP1, SF3B1, SLC40A1, SLC4A2, SNHG4, SNORA74A, SNORD63, SPATA24, SRSF2, STAT3, STING1, STYK1,
SUZ12, SYK, TET2, TGFB1, TNF, TP53, TRPC7, TTF1, TYK2, TYMS, U2AF1, UBE2D2, VHL, WT1, XRCC3, ZRSR2

Set: Myelodysplastic Syndromes
